Organism: Homo sapiens
Source: miEAA, NPInter mature

microRNAs (33):
- hsa-miR-10a-3p
- hsa-miR-10b-3p
- hsa-miR-1265
- hsa-miR-132-3p
- hsa-miR-139-3p
- hsa-miR-142-3p
- hsa-miR-146a-3p
- hsa-miR-146b-5p
- hsa-miR-149-3p
- hsa-miR-186-3p
- hsa-miR-18a-3p
- hsa-miR-18b-5p
- hsa-miR-204-3p
- hsa-miR-211-3p
- hsa-miR-221-3p
- hsa-miR-3129-5p
- hsa-miR-33a-3p
- hsa-miR-33b-3p
- hsa-miR-340-5p
- hsa-miR-342-3p
- hsa-miR-377-3p
- hsa-miR-410-3p
- hsa-miR-423-3p
- hsa-miR-452-3p
- hsa-miR-4735-5p
- hsa-miR-485-3p
- hsa-miR-495-3p
- hsa-miR-541-3p
- hsa-miR-542-3p
- hsa-miR-6884-5p
- hsa-miR-7153-5p
- hsa-miR-760
- hsa-miR-888-3p

microRNA set: RAD18
